# heterotaxy, visceral, 5, autosomal

Organism: Homo sapiens
Source: GenCC gene-disease validity submissions

Genes (1):
- NODAL (nodal growth differentiation factor): moderate (autosomal dominant, Ambry Genetics); strong (autosomal dominant, Labcorp Genetics (formerly Invitae)) PMID:19064609 PMID:19933292; definitive (autosomal dominant, G2P); moderate (autosomal dominant, PanelApp Australia) PMID:9354794 PMID:11311163

Identifier: MONDO:0700112
